Soft, doughy skin
Homo sapiens, Human Phenotype Ontology gene annotations

A skin texture that is unusually soft (and may feel silky), and has a malleable consistency resembling that of dough.

Identifier: HP:0001027
Parent terms: is a Soft skin

Genes with this phenotype in their diseases (17):
- ADAMTS2 (ADAM metallopeptidase with thrombospondin type 1 motif 2): Ehlers-Danlos syndrome, dermatosparaxis type (OMIM:225410, 5/5); Dermatosparaxis Ehlers-Danlos syndrome (ORPHA:1901, frequent)
- ADAMTSL2 (ADAMTS like 2): Dermatosparaxis Ehlers-Danlos syndrome (ORPHA:1901, frequent)
- AEBP1 (AE binding protein 1): Ehlers-Danlos syndrome, classic-like, 2 (OMIM:618000, 1/1)
- B3GALT6 (beta-1,3-galactosyltransferase 6): B3GALT6-related spondylodysplastic Ehlers-Danlos syndrome (ORPHA:536467, very frequent); Ehlers-Danlos syndrome, spondylodysplastic type, 2 (OMIM:615349, 4/4); spondyloepimetaphyseal dysplasia with joint laxity, type 1, with or without fractures (OMIM:271640, 2/5)
- COL1A1 (collagen type I alpha 1 chain): Classical Ehlers-Danlos syndrome (ORPHA:287, very frequent); Ehlers-Danlos syndrome, arthrochalasia type (OMIM:130060, 1/1)
- COL1A2 (collagen type I alpha 2 chain): Cardiac-valvular Ehlers-Danlos syndrome (ORPHA:230851, frequent)
- COL5A1 (collagen type V alpha 1 chain): Classical Ehlers-Danlos syndrome (ORPHA:287, very frequent); Multifocal Fibromuscular Dysplasia (OMIM:619329, 2/6)
- COL5A2 (collagen type V alpha 2 chain): Classical Ehlers-Danlos syndrome (ORPHA:287, very frequent); Ehlers-Danlos syndrome, classic type, 2 (OMIM:130010)
- IARS1 (isoleucyl-tRNA synthetase 1): Growth delay-intellectual disability-hepatopathy syndrome (ORPHA:541423, occasional)
- INPPL1 (inositol polyphosphate phosphatase like 1): opsismodysplasia (OMIM:258480, 3/6)
- MED16 (mediator complex subunit 16): Guillouet-Gordon syndrome (OMIM:621220, 1/1)
- MGP (matrix Gla protein): Keutel syndrome (ORPHA:85202, occasional)
- MICU1 (mitochondrial calcium uptake 1): proximal myopathy with extrapyramidal signs (OMIM:615673, 1/13)
- RNU5B-1 (RNA, U5B small nuclear 1): neurodevelopmental disorder with seizures and joint laxity (OMIM:621302, 1/6)
- SLC2A10 (solute carrier family 2 member 10): arterial tortuosity syndrome (OMIM:208050)
- SON (SON DNA and RNA binding protein): ZTTK syndrome (ORPHA:500150, occasional)
- XYLT1 (xylosyltransferase 1): XYLT1-CDG (ORPHA:370930, frequent)
